Organism: Homo sapiens
Source: DisGeNET, all sources
Class: Neoplastic Process

Score 0.3 or more (1):
- NEK9 (NIMA related kinase 9)

Score below 0.1, mostly text-mined (30):
IL6, AKT1, BAX, BCL2, CASP3, CYP21A2, IL7R, KRT10, KRT15, LRP2, OPRL1, PECAM1, POMC, PTH, CCL4, SKP2, SRD5A2, TNF, TNFAIP6, TOP1, TOP2A, VEGFA, PRSS21, JMJD6, MCF2L,
ABCA12, ASXL1, PCSK9, MIR511, MIR146B

Disease: Nevus comedonicus
UMLS: C0265987
